# MDA-MB-436

Organism: Homo sapiens
Source: Harmonizome dataset COSMIC Cell Line Gene Mutation Profiles
Set type: cell line
Association: gene-cell line associations by mutation of gene in cell line
Measurement: gene mutation by data aggregation

Genes (461):
MARS1, BBS12, MRC2, FRMPD1, TMEM164, GORAB, DHRS2, BSN, PLAAT3, DOCK6, DEPDC7, DENND4A, HNRNPH3, STAT4, SULF1, CLEC18B, MTX3, TIGD3, RNF213, DDHD1, CD300LF, GABRQ, NAV2, FBXW12, MTF1,
PDE9A, RNF17, CUL1, EPPK1, SLC9A1, ASXL2, ALDH1B1, PDGFC, POM121, PDZD4, RBM39, ADGRL3, HYDIN, KRT16, FUZ, DCTN1, DCAF5, NEB, SCN11A, TRIM4, KRT17, TRPS1, COL5A1, BSPRY, CDC14A,
PIH1D1, LRRC20, ZNF862, IGSF5, NR1I3, MLH3, TAS2R8, EXD2, URB1, NLRP10, TRMT10C, ASPH, TMEM132D, ATP8B4, CDHR1, XKR6, PRKAG2, SEC23IP, GGT1, PPP1R9A, FBN2, IFT122, CLUH, DCHS1, ODAD2,
IQSEC2, PTPN9, ADAMTSL2, TAS2R5, CDH22, NLRP5, GFM2, EIF4G1, CDKN1A, KCNA6, VSIG10L, MS4A14, SYNE3, RBPMS2, FREM2, PIP5K1B, SPHKAP, ZBTB38, INPP5J, COL15A1, DOCK11, BIRC6, SLC38A12, TBX22, MGAT5,
GMPR2, EXOSC10, ABCG5, SLC16A11, TRIM41, KCNQ5, TLX3, BRPF1, OR10A2, COLGALT1, ITGA6, CDHR3, MEI1, BRWD1, ADAMTS12, RYR2, AMER3, PDE7A, CHERP, SLC7A11, ZDHHC15, RPL26L1, ANKRD26, SEMA4F, TBC1D8,
AGTR2, TGM6, ERC1, NOTCH2, ADAMTS20, CSNK2A2, SLCO5A1, ARID1B, FLG, TRHDE, ARMC2, TAF13, LPAR3, BPIFB2, AAGAB, INTS5, POLE, IGSF1, TMEM200A, HS6ST1, RHOC, RASD2, MTFR1, ELAPOR2, BZW2,
NT5C1A, CATSPERG, ZFAND1, ATP10B, ARHGEF33, ADGRA1, PYHIN1, CLCF1, PAFAH1B2, ITSN1, PALM3, APOB, ADPRHL1, KIF20B, PTK2B, NCAM2, OR9G1, CALHM5, DNA2, DPEP1, ART4, AHNAK, EDC4, CP, SOD1,
PPP2R5B, CNGB1, MAGEC1, OBSCN, MAGI2, AKR1C8, PKP2, EYA4, ATP2C1, SSTR5, TNFRSF18, RNF145, EZH2, FCGR2C, ADAM32, STC1, GAS2, LRRC10, KANK2, KIAA1671, PCDHB16, FBXO24, RASGRP2, MRPS16, PRR11,
TPH1, USF3, PNN, TMEFF2, NKRF, RIPOR1, RNF128, FAT3, COPS2, OCA2, CEP112, TMEM185A, LYST, PLAAT4, SV2C, PRSS23, MAPK4, PPM1B, GALNT10, NPBWR2, BHMT, LIMK1, VSIG1, FBXL14, FSBP,
SCRN3, KRTAP9-7, TAC1, CENPE, GEM, MIS18BP1, SALL4, GPRASP1, MYH8, FMN2, PDXDC1, METTL13, AGAP7P, PPIL4, SPTBN2, ITIH5, ARHGAP28, CDK5RAP2, IQSEC3, HEPH, RCC2, RP1L1, CDH5, HRH3, AHDC1,
ZNF91, BAZ2B, CDKL3, ARHGEF11, DNAH1, DHX57, ZNF2, FLNA, CENPT, HDGFL1, KIF16B, KIF26A, PGBD4, PRKDC, PRAMEF4, STYK1, LEF1, NME5, TP53, SLC52A2, GJD2, GCNT7, SSX1, GEMIN5, ADAMTS17,
HAUS1, BRF1, CACNB2, EDA2R, ENPP7, MAP4K3, PIP4P1, ALX1, MUC5AC, FAM162A, SRGAP3, FAM90A20, SPATA7, PIK3C2B, UBE2D1, MEGF6, OR2C3, KIAA1755, PUM2, NAALAD2, MUC5B, TCERG1, TANC1, DDX3X, DGKZ,
GP6, LRBA, DECR2, KANK4, DPP3, TOP3A, PSME2, SOAT1, SLC4A11, SAP18, TINF2, DNAJB14, GJA1, MIOS, KDM6A, DOK4, ERLIN2, ZNF813, RNF216, ZFHX4, FAT2, SMAP2, ZNF280C, EPPIN, GPD1L,
TECPR1, USE1, USP21, BRCC3, MRGPRX1, RAB8A, CATSPERT, PIK3R1, ATG13, ANK2, ZFP28, PTPRO, FBXO32, SCAND3, SOX7, ZNF814, HGD, TRIM9, CCDC144A, UNC5D, CDH24, EML6, HECA, CHD2, MPRIP,
CSF1R, CBL, PITPNM1, SI, TTLL5, AGXT, SNTA1, GABRP, MAP3K4, MRGPRX4, HCFC1, MYO9A, PCDHA3, LTV1, RGS8, ULBP3, TMPRSS2, NUP133, PIGB, PRF1, DIDO1, ABL1, PROM2, GPR19, TXNIP,
TMX3, TMEM59L, CEP350, ORAI1, GIMAP2, PLXNB2, FAM184A, FREM3, TTN, HMCN1, CYB5R1, EPHA3, PSD3, ZNF416, ABCA5, CT47B1, YWHAZ, OR14C36, RAPGEF4, SND1, ZNF8, STK17A, ELOVL4, SFMBT2, HNRNPK,
WNK3, GIMAP8, FAM110B, MYBPC3, PKHD1, SAGE1, LRRIQ3, HERC1, MAP1LC3B, CSMD1, ACOT12, NUP188, CHL1, ATP1A1, GNL2, CDAN1, FZD9, DUOX1, FAM13C, SEPTIN2, NCOA2, NAF1, DENND5B, OR3A3, ADGRV1,
UBOX5, SLC22A12, SLCO1C1, OAS2, PLA2G4F, PRPF40A, OR6M1, MUC21, PKHD1L1, SCG3, SYNPR, ELMOD2, ABI3BP, SCN3A, NECTIN4, AMFR, TDRD5, DUSP26, HKDC1, SRGAP1, NELL1, ADAM18, A2M, ASZ1, TONSL,
SVIP, CRB1, MAGEF1, PC, NLRP9, CENPB, ELP1, IGSF9B, FANCI, ITGAV, BRCA1
